Organism: Homo sapiens
Source: miEAA, NPInter mature

microRNAs (66):
- hsa-miR-323b-3p
- hsa-miR-98-5p
- hsa-miR-449b-3p
- hsa-miR-181a-3p
- hsa-miR-181a-2-3p
- hsa-miR-20a-3p
- hsa-miR-367-3p
- hsa-miR-607
- hsa-miR-449a
- hsa-miR-513a-3p
- hsa-miR-4282
- hsa-miR-182-3p
- hsa-miR-181b-5p
- hsa-miR-361-3p
- hsa-miR-1244
- hsa-miR-595
- hsa-miR-130b-3p
- hsa-miR-363-3p
- hsa-miR-26a-2-3p
- hsa-miR-590-3p
- hsa-miR-26b-3p
- hsa-miR-628-3p
- hsa-miR-410-3p
- hsa-miR-187-3p
- hsa-miR-561-3p
- hsa-miR-586
- hsa-miR-4262
- hsa-miR-106b-3p
- hsa-miR-32-3p
- hsa-miR-3074-3p
- hsa-miR-96-3p
- hsa-miR-25-3p
- hsa-miR-92a-1-5p
- hsa-miR-490-3p
- hsa-miR-1297
- hsa-miR-181c-3p
- hsa-miR-101-3p
- hsa-miR-34c-3p
- hsa-miR-1321
- hsa-miR-3152-3p
- hsa-miR-548s
- hsa-miR-873-5p
- hsa-miR-498-5p
- hsa-miR-1256
- hsa-miR-203a-3p
- hsa-miR-587
- hsa-miR-335-3p
- hsa-miR-183-3p
- hsa-miR-202-3p
- hsa-miR-22-3p
- hsa-miR-3173-3p
- hsa-miR-33b-3p
- hsa-miR-192-3p
- hsa-miR-4465
- hsa-miR-452-3p
- hsa-miR-138-2-3p
- hsa-miR-325
- hsa-miR-3148
- hsa-miR-20b-3p
- hsa-miR-588
- hsa-miR-3187-3p
- hsa-miR-181d-5p
- hsa-miR-92b-3p
- hsa-miR-1271-5p
- hsa-miR-33a-3p
- hsa-miR-449c-3p

microRNA set: HOMER1
